# MP:0004014 abnormal uterine environment

Organism: Mus musculus
Source: Enrichr library MGI Mammalian Phenotype 2017
Set type: genes associated with a phenotype

Genes (12):
Arhgdia, Cbs, Cenpb, Fga, Fkbp4, Fshr, Fut2, Hoxa11, Itgb3, Pgr, Prlr, Tshr
